# Human T-lymphotropic virus 2 full_polyprotein 1..982

Organism: Homo sapiens
Source: Enrichr library Virus-Host PPI P-HIPSTer 2020
Set type: human proteins that interact, or are predicted to interact, with a virus or viral protein
Resource: http://phipster.org/

Genes (126):
- SYVN1 (synoviolin 1)
- PSIP1 (PC4 and SRSF1 interacting protein 1)
- FNBP4 (formin binding protein 4)
- ERVK-18 (endogenous retrovirus group K member 18)
- HERVK_113
- CD2 (CD2 molecule)
- CSNK2A1 (casein kinase 2 alpha 1)
- PFAS (phosphoribosylformylglycinamidine synthase)
- RPL6 (ribosomal protein L6)
- ARHGEF11 (Rho guanine nucleotide exchange factor 11)
- ERVK-10 (endogenous retrovirus group K member 10)
- SUMO1 (small ubiquitin like modifier 1)
- EVL (Enah/Vasp-like)
- FMNL1 (formin like 1)
- BRCA1 (BRCA1 DNA repair associated)
- SP1 (Sp1 transcription factor)
- WAS (WASP actin nucleation promoting factor)
- RAD23B (RAD23 nucleotide excision repair protein B)
- YWHAZ (tyrosine 3-monooxygenase/tryptophan 5-monooxygenase activation protein zeta)
- SIRT1 (sirtuin 1)
- STAT1 (signal transducer and activator of transcription 1)
- LCK (LCK proto-oncogene, Src family tyrosine kinase)
- GAB3 (GRB2 associated binding protein 3)
- GAB1 (GRB2 associated binding protein 1)
- ITGA4 (integrin subunit alpha 4)
- KMT2B (lysine methyltransferase 2B)
- ERVK-7 (endogenous retrovirus group K member 7)
- CTTN (cortactin)
- EP300 (EP300 lysine acetyltransferase)
- SFN (stratifin)
- ATM (ATM serine/threonine kinase)
- B2M (beta-2-microglobulin)
- PIK3R1 (phosphoinositide-3-kinase regulatory subunit 1)
- ERVK-6 (endogenous retrovirus group K member 6, envelope)
- LILRB2 (leukocyte immunoglobulin like receptor B2)
- ERVK-25 (endogenous retrovirus group K member 25)
- SRRM1 (serine and arginine repetitive matrix 1)
- PSTPIP1 (proline-serine-threonine phosphatase interacting protein 1)
- PCK1 (phosphoenolpyruvate carboxykinase 1)
- NPM1 (nucleophosmin 1)
- WASF1 (WASP family member 1)
- PML (PML nuclear body scaffold)
- CAND1 (cullin associated and neddylation dissociated 1)
- CD4 (CD4 molecule)
- LCP2 (lymphocyte cytosolic protein 2)
- C2CD4A (C2 calcium dependent domain containing 4A)
- FN1 (fibronectin 1)
- ENAH (ENAH actin regulator)
- SF3B2 (splicing factor 3b subunit 2)
- SQSTM1 (sequestosome 1)
- LSM5 (LSM5 homolog, U6 small nuclear RNA and mRNA degradation associated)
- SYNJ2 (synaptojanin 2)
- MEX3C (mex-3 RNA binding family member C)
- CUL3 (cullin 3)
- PSMD4 (proteasome 26S subunit ubiquitin receptor, non-ATPase 4)
- BAG6 (BAG cochaperone 6)
- CDK12 (cyclin dependent kinase 12)
- CYLD (CYLD lysine 63 deubiquitinase)
- EZR (ezrin)
- APP (amyloid beta precursor protein)
- U2AF2 (U2 small nuclear RNA auxiliary factor 2)
- VCP (valosin containing protein)
- MYC (MYC proto-oncogene, bHLH transcription factor)
- ELAVL1 (ELAV like RNA binding protein 1)
- VARS1 (valyl-tRNA synthetase 1)
- IGSF8 (immunoglobulin superfamily member 8)
- ARHGEF4 (Rho guanine nucleotide exchange factor 4)
- YWHAH (tyrosine 3-monooxygenase/tryptophan 5-monooxygenase activation protein eta)
- SHANK3 (SH3 and multiple ankyrin repeat domains 3)
- MSN (moesin)
- GAB2 (GRB2 associated binding protein 2)
- ARHGEF7 (Rho guanine nucleotide exchange factor 7)
- SRC (SRC proto-oncogene, non-receptor tyrosine kinase)
- BRD4 (bromodomain containing 4)
- ARRB2 (arrestin beta 2)
- ESR1 (estrogen receptor 1)
- ERVK-19 (endogenous retrovirus group K member 19, envelope)
- SKIL (SKI like proto-oncogene)
- ACTN1 (actinin alpha 1)
- SRPK2 (SRSF protein kinase 2)
- HSP90AB1 (heat shock protein 90 alpha family class B member 1)
- GIN1 (gypsy retrotransposon integrase 1)
- CUL1 (cullin 1)
- EIF2AK2 (eukaryotic translation initiation factor 2 alpha kinase 2)
- BMPR1B (bone morphogenetic protein receptor type 1B)
- DIAPH1 (diaphanous related formin 1)
- UBD (ubiquitin like modifier D)
- TP53 (tumor protein p53)
- SNRPD1 (small nuclear ribonucleoprotein D1 polypeptide)
- ERVK-8 (endogenous retrovirus group K member 8, envelope)
- CDK2 (cyclin dependent kinase 2)
- IRS4 (insulin receptor substrate 4)
- TARS1 (threonyl-tRNA synthetase 1)
- YWHAB (tyrosine 3-monooxygenase/tryptophan 5-monooxygenase activation protein beta)
- HSP90AA1 (heat shock protein 90 alpha family class A member 1)
- KIR3DS1 (killer cell immunoglobulin like receptor, three Ig domains and short cytoplasmic tail 1)
- STAT3 (signal transducer and activator of transcription 3)
- YWHAQ (tyrosine 3-monooxygenase/tryptophan 5-monooxygenase activation protein theta)
- IRS2 (insulin receptor substrate 2)
- YWHAG (tyrosine 3-monooxygenase/tryptophan 5-monooxygenase activation protein gamma)
- CD8A (CD8 subunit alpha)
- DHX9 (DExH-box helicase 9)
- RRS1 (regulator of ribosome synthesis 1)
- NDUFA9 (NADH:ubiquinone oxidoreductase subunit A9)
- TERF1 (telomeric repeat binding factor 1)
- HTT (huntingtin)
- HSPA4 (heat shock protein family A (Hsp70) member 4)
- SCAND3 (SCAN domain containing 3)
- PSMD1 (proteasome 26S subunit, non-ATPase 1)
- BAG3 (BAG cochaperone 3)
- GRB2 (growth factor receptor bound protein 2)
- FASLG (Fas ligand)
- ERVK-11 (endogenous retrovirus group K member 11)
- ITCH (itchy E3 ubiquitin protein ligase)
- CTNNB1 (catenin beta 1)
- EGFR (epidermal growth factor receptor)
- TERF2 (telomeric repeat binding factor 2)
- TRIM28 (tripartite motif containing 28)
- SNRPD3 (small nuclear ribonucleoprotein D3 polypeptide)
- VCAM1 (vascular cell adhesion molecule 1)
- SNRPD2 (small nuclear ribonucleoprotein D2 polypeptide)
- UBC (ubiquitin C)
- SUMO2 (small ubiquitin like modifier 2)
- YWHAE (tyrosine 3-monooxygenase/tryptophan 5-monooxygenase activation protein epsilon)
- KRABD2 (KRAB domain containing 2)
- LILRB1 (leukocyte immunoglobulin like receptor B1)
